Gene set: Potassium
Species: Homo sapiens
Database: Enrichr library PhenGenI Association 2021
Set type: genes mapped to variants associated with a trait
Resource: https://www.ncbi.nlm.nih.gov/gap/phegeni

Genes (194):
CPS1 CACNG2 CACUL1 SLED1 BIN1 SPACA3 AKAP13 RNF152 SYT6 SLC8A1 LINC01249 NOL4 SLC26A11 PAX7 MRPL57P1 RNA5SP426 EML5 ATP1A4 ZFPM2 TOX STARD3NL IL15 RGCC EPDR1 VWA8
FRMD4B INHBA RPL17P32 COL23A1 LARGE1 LANCL1-AS1 RPL15P22 STARD13 NCKAP5 NAV3 MGAT5 LNX1 ZNF300P1 GALNT18 RNA5SP87 RPL29P17 MSI2 RPS6P17 COX6CP4 SV2C NRXN3 YWHAQP1 GAB1 LINC00992 PRKG2
C8orf48 SEC63P2 LINC01085 TACC3 FZD5 NATD1 CDH13 RAB12 TERF1P3 FMO1 HSPA8P12 SDCBP2-AS1 TRIM29 MN1 IMPA2 CTNNA2 C16orf82 MTND2P31 R3HDM2P2 CCAT2 MATN2 MIR3945 KCNA5 LINC01248 PLCB1
NECTIN1 SDCBP2 FKBP1A-SDCBP2 TUBBP3 MEIS2 LINC00469 PAX3 CACNA1E YAP1 GLRA1 MGAT4C HSF5 LINC01014 LANCL1 RFXANK REG3A CACNA2D1 RNA5SP156 MVB12B TMEM129 EEF1B2P2 AJAP1 CYP27C1 CHI3L2 PRKD1
RPL3P9 RPL31P31 DLX6-AS1 PREX1 BORCS8-MEF2B HTR2A-AS1 THSD7A TNFRSF8 TAS1R2 FGFR3P4 CYLD PPM1E TSNARE1 SERF1AP1 JARID2 LOC101928942 HAO1 CHIAP1 LINC01933 MPPE1 RPL21P55 RPL5P17 TNR KCNA1 MIR4510
HSPE1P16 ZBTB16 RNA5SP198 FTO ABCC11 NOAZFP CDH11 LOC100505501 HNRNPA1P57 FMO2 CICP17 GNG5P5 LNX1-AS1 CCAT1 HGF RPL17P36 GABRB1 SAMD4A ADAM19 SGCZ LINC01134 RPS27AP11 CDIN1 GRIK2 PBX3
DLGAP2 GRIA1 CGRRF1 RPL21P93 DNAH9 SUGCT EPB41L4B HMGB1P46 PRL SDK2 SLC38A3 EIF3D HSP90AA4P CDYL BORCS8 LYZL1 PLEKHM3 POM121L12 HDGFL1 TENM2 SGSH C1orf94 GPX3 FIP1L1 SOCS5P5
HSP90AB2P BRSK2 AKR1B1P6 TEX14 ABRA GAPVD1 TRC-ACA1-1 MBOAT1 RPIAP1 PIEZO2 THAP12P7 ASXL3 RBBP4P6 LINC00494 SORCS2 DNAH5 KLHL29 CNDP1 MIR552
